Organism: Mus musculus
Source: miEAA, GO Annotations indirect mature

microRNAs (1):
mmu-miR-421-5p

microRNA set: calcium-dependent protein kinase activity (GO:0010857)
